stress fiber assembly
Danio rerio, Gene Ontology annotations

The aggregation, arrangement and bonding together of a set of components to form a stress fiber. A stress fiber is a contractile actin filament bundle that consists of short actin filaments with alternating polarity.

Identifier: GO:0043149
Parent terms: is a contractile actin filament bundle assembly; is a actomyosin structure organization
Aspect: biological process
Evidence codes: IBA biological aspect of ancestor; IDA direct assay

Genes annotated directly (2):
- arhgef11 (Rho guanine nucleotide exchange factor 11): acts upstream of or within, IDA PMID:17267448
- sdc4 (syndecan 4): acts upstream of or within, IDA PMID:18753130

Genes annotated directly: involved in, IBA (4):
rhoac fam171a1 marchf7 itgb5
